Phenotype: Infantile spasms
Species: Homo sapiens
Database: Human Phenotype Ontology gene annotations
Description: Infantile spasms represent a subset of "epileptic spasms". Infantile Spasms are epileptic spasms starting in the first year of life (infancy).
Identifier: HP:0012469
Parent terms: is a Epileptic spasm

Genes with this phenotype in their diseases (178):
- PCDH12: diencephalic-mesencephalic junction dysplasia syndrome 1 (OMIM:251280, 1/3)
- SCN1B: Early infantile developmental and epileptic encephalopathy (ORPHA:1934, occasional)
- ARX: Infantile epileptic spasms syndrome (ORPHA:697160, very frequent); developmental and epileptic encephalopathy, 1 (OMIM:308350, 1/1); Partington syndrome (OMIM:309510, 5/40); 1 more
- BTD (biotinidase): Biotinidase deficiency (ORPHA:79241, occasional)
- MT-ATP6 (mitochondrially encoded ATP synthase 6): Mitochondrial DNA-associated Leigh syndrome (ORPHA:255210, occasional)
- ACBD6: neurodevelopmental disorder with progressive movement abnormalities (OMIM:620785, 1/37)
- CDK19: developmental and epileptic encephalopathy, 87 (OMIM:618916, 2/3)
- PAFAH1B1: Lissencephaly due to LIS1 mutation (ORPHA:95232, very frequent)
- SRPX2 (sushi repeat containing protein X-linked 2): Bilateral perisylvian polymicrogyria (ORPHA:98889, occasional)
- TMEM63B: developmental and epileptic encephalopathy 118 (OMIM:621250, 3/3)
- PDHA1 (pyruvate dehydrogenase E1 subunit alpha 1): Pyruvate dehydrogenase E1-alpha deficiency (ORPHA:79243, occasional)
- EEF1A2: autosomal dominant intellectual developmental disorder 38 (OMIM:616393, 1/2)
- MT-ND1: Mitochondrial DNA-associated Leigh syndrome (ORPHA:255210, occasional)
- ACTL6B: intellectual developmental disorder with severe speech and ambulation defects (OMIM:618470, 1/9)
- SCN3A: Familial focal epilepsy with variable foci (ORPHA:98820, occasional)
- DOT1L: Nil-Deshwar neurodevelopmental syndrome (OMIM:621265, 1/1)
- CUL3: neurodevelopmental disorder with or without autism or seizures (OMIM:619239, 2/3)
- FBXL4 (F-box and leucine rich repeat protein 4): mitochondrial DNA depletion syndrome 13 (OMIM:615471, 1/37)
- ATP6V1A: developmental and epileptic encephalopathy 93 (OMIM:618012, 2/4)
- PIGQ: Early infantile developmental and epileptic encephalopathy (ORPHA:1934, occasional)
- RUSC2: intellectual developmental disorder, autosomal recessive 61 (OMIM:617773, 2/3)
- FBLN1: FBLN1-related developmental delay-central nervous system anomaly-syndactyly syndrome (ORPHA:404451, frequent)
- EIF4A2: neurodevelopmental disorder with hypotonia and speech delay, with or without seizures (OMIM:620455, 2/2)
- TRIM8: focal segmental glomerulosclerosis and neurodevelopmental syndrome (OMIM:619428, 1/5); Early infantile developmental and epileptic encephalopathy (ORPHA:1934, occasional)
- GCDH: Glutaryl-CoA dehydrogenase deficiency (ORPHA:25, occasional)
- NGLY1: Alacrimia-choreoathetosis-liver dysfunction syndrome (ORPHA:404454, occasional)
- AFG2A: Microcephaly-intellectual disability-sensorineural hearing loss-epilepsy-abnormal muscle tone syndrome (ORPHA:457351, occasional)
- SEPSECS: Pontocerebellar hypoplasia type 2 (ORPHA:2524, frequent)
- GNAQ (G protein subunit alpha q): Sturge-Weber syndrome (ORPHA:3205, frequent)
- CNPY3: Infantile epileptic spasms syndrome (ORPHA:697160, very frequent)
- MAPK1: Noonan syndrome 13 (OMIM:619087, 1/7)
- TUBA1A: Tubulinopathy-associated dysgyria (ORPHA:467166, occasional); Lissencephaly due to TUBA1A mutation (ORPHA:171680, occasional)
- APC2: cortical dysplasia, complex, with other brain malformations 10 (OMIM:618677, 1/8)
- ERMARD (ER membrane associated RNA degradation): periventricular nodular heterotopia 6 (OMIM:615544, 1/1)
- NAXD: NAD(P)HX dehydratase deficiency (OMIM:618321, 1/6)
- LONP1: Pyruvate dehydrogenase E1-alpha deficiency (ORPHA:79243, occasional)
- NACC1 (nucleus accumbens associated 1): neurodevelopmental disorder with epilepsy, cataracts, feeding difficulties, and delayed brain myelination (OMIM:617393, 4/7)
- NPRL3: Familial focal epilepsy with variable foci (ORPHA:98820, occasional)
- ARID2: Coffin-Siris syndrome 6 (OMIM:617808, 1/1)
- PIGA: Infantile epileptic spasms syndrome (ORPHA:697160, very frequent); multiple congenital anomalies-hypotonia-seizures syndrome 2 (OMIM:300868, 3/6)
- CHD3 (chromodomain helicase DNA binding protein 3): Snijders Blok-Campeau syndrome (OMIM:618205, 1/35)
- UFC1: neurodevelopmental disorder with spasticity and poor growth (OMIM:618076, 1/8)
- PHACTR1: Infantile epileptic spasms syndrome (ORPHA:697160, very frequent)
- GABRG2: developmental and epileptic encephalopathy, 74 (OMIM:618396, 1/8)
- GUF1: Infantile epileptic spasms syndrome (ORPHA:697160, very frequent)
- MMACHC: Methylmalonic acidemia with homocystinuria, type cblC (ORPHA:79282, occasional)
- SUCLA2: mitochondrial DNA depletion syndrome, encephalomyopathic form with methylmalonic aciduria (OMIM:612073, 1/12)
- NEUROD2 (neuronal differentiation 2): developmental and epileptic encephalopathy, 72 (OMIM:618374, 2/2); Early infantile developmental and epileptic encephalopathy (ORPHA:1934, occasional)
- TUBG1: complex cortical dysplasia with other brain malformations 4 (OMIM:615412, 1/3)
- NPRL2: Familial focal epilepsy with variable foci (ORPHA:98820, occasional)
- PIGP: Early infantile developmental and epileptic encephalopathy (ORPHA:1934, occasional)
- CASK: Early infantile developmental and epileptic encephalopathy (ORPHA:1934, occasional)
- GCSH: multiple mitochondrial dysfunctions syndrome 7 (OMIM:620423, 2/2)
- IARS2: Leigh syndrome (ORPHA:506, very rare)
- FH: Fumaric aciduria (ORPHA:24, occasional)
- DOCK7: Early-onset epileptic encephalopathy-cortical blindness-intellectual disability-facial dysmorphism syndrome (ORPHA:411986, occasional); developmental and epileptic encephalopathy, 23 (OMIM:615859, 1/3)
- CDKL5: Infantile epileptic spasms syndrome (ORPHA:697160, very frequent); Atypical Rett syndrome (ORPHA:3095, occasional); CDKL5-deficiency disorder (ORPHA:505652, frequent); 2 more
- UFSP2 (UFM1 specific peptidase 2): developmental and epileptic encephalopathy 106 (OMIM:620028, 4/8)
- CHASERR: neurodevelopmental disorder with dysmorphic facies, absent speech and ambulation, and brain abnormalities (OMIM:621012, 2/2)
- ALG13: developmental and epileptic encephalopathy, 36 (OMIM:300884, 3/3); ALG13-CDG (ORPHA:324422, obligate)
- SLC25A10: mitochondrial DNA depletion syndrome 19 (OMIM:618972, 1/1)
- SEL1L (SEL1L adaptor subunit of SYVN1 ubiquitin ligase): neurodevelopmental disorder with hypotonia, poor growth, dysmorphic facies, and agammaglobulinemia (OMIM:621068, 1/1)
- KCNA1: Early infantile developmental and epileptic encephalopathy (ORPHA:1934, occasional)
- HK1: neurodevelopmental disorder with visual defects and brain anomalies (OMIM:618547, 2/7)
- TSC2: tuberous sclerosis 2 (OMIM:613254, 43/76); Tuberous sclerosis complex (ORPHA:805, frequent)
- WDR45: Infantile epileptic spasms syndrome (ORPHA:697160, very frequent)
- PPIL1 (peptidylprolyl isomerase like 1): pontocerebellar hypoplasia, type 14 (OMIM:619301, 2/9)
- TUBB2B: Tubulinopathy-associated dysgyria (ORPHA:467166, occasional); complex cortical dysplasia with other brain malformations 7 (OMIM:610031, 1/4)
- UNC13A: neurodevelopmental disorder with hypotonia, epilepsy, and absent speech (OMIM:621455, 2/4)
- CDH2: agenesis of corpus callosum, cardiac, ocular, and genital syndrome (OMIM:618929, 1/8)
- TRPM3 (transient receptor potential cation channel subfamily M member 3): neurodevelopmental disorder with hypotonia, dysmorphic facies, and skeletal anomalies, with or without seizures (OMIM:620224, 1/7)
- UBA5: developmental and epileptic encephalopathy, 44 (OMIM:617132, 4/9)
- MT-ND6 (mitochondrially encoded NADH dehydrogenase 6): Mitochondrial DNA-associated Leigh syndrome (ORPHA:255210, occasional)
- SLC1A4: Spastic tetraplegia-thin corpus callosum-progressive postnatal microcephaly syndrome (ORPHA:447997, occasional)
- ZNHIT3: PEHO syndrome (ORPHA:2836, very frequent)
- DEPDC5: Familial focal epilepsy with variable foci (ORPHA:98820, occasional); developmental and epileptic encephalopathy 111 (OMIM:620504, 1/7)
- PPP2R5C: Houge-Janssens syndrome 4 (OMIM:621185, 1/13)
- PTPN23: neurodevelopmental disorder and structural brain anomalies with or without seizures and spasticity (OMIM:618890, 1/1)
- ERCC5: xeroderma pigmentosum group G (OMIM:278780, 1/1)
- GNAO1: neurodevelopmental disorder with involuntary movements (OMIM:617493, 1/4); Early infantile developmental and epileptic encephalopathy (ORPHA:1934, occasional)
- ATP6V0C: epilepsy, early-onset, 3, with or without developmental delay (OMIM:620465, 3/3)
- GABRB3: developmental and epileptic encephalopathy, 43 (OMIM:617113, 3/4)
- LGI1: Early infantile developmental and epileptic encephalopathy (ORPHA:1934, occasional)
- SCN2A: Infantile epileptic spasms syndrome (ORPHA:697160, very frequent); Early infantile developmental and epileptic encephalopathy (ORPHA:1934, occasional)
- D2HGDH (D-2-hydroxyglutarate dehydrogenase): D-2-hydroxyglutaric aciduria 1 (OMIM:600721, 1/2)
- MT-ND3: Mitochondrial DNA-associated Leigh syndrome (ORPHA:255210, occasional)
- TRA2B: Ramond-Elliott neurodevelopmental syndrome (OMIM:621421, 7/13)
- RNF13: RNF13-related severe early-onset epileptic encephalopathy (ORPHA:544503, occasional)
- MACF1: Posterior-predominant lissencephaly-broad flat pons and medulla-midline crossing defects syndrome (ORPHA:572013, occasional); lissencephaly 9 with complex brainstem malformation (OMIM:618325, 2/9)
- PRRT2: episodic kinesigenic dyskinesia 1 (OMIM:128200, 2/32); infantile convulsions and choreoathetosis (OMIM:602066, 4/24)
- VPS53: pontocerebellar hypoplasia type 2E (OMIM:615851, 2/2)
- NDUFAF8 (NADH:ubiquinone oxidoreductase complex assembly factor 8): mitochondrial complex I deficiency, nuclear type 34 (OMIM:618776, 1/3)
- TSC1: tuberous sclerosis 1 (OMIM:191100, 3/22); Tuberous sclerosis complex (ORPHA:805, frequent)
- KCNB1: developmental and epileptic encephalopathy, 26 (OMIM:616056, 2/3)
- NTNG1: Atypical Rett syndrome (ORPHA:3095, occasional)
- TANGO2: Recurrent metabolic encephalomyopathic crises-rhabdomyolysis-cardiac arrhythmia-intellectual disability syndrome (ORPHA:480864, occasional)
- KCNQ5: intellectual developmental disorder, autosomal dominant 46 (OMIM:617601, 1/4)
- RNU2-2 (RNA, U2 small nuclear 2): developmental and epileptic encephalopathy 119 (OMIM:621304, 1/3)
- HDAC4: neurodevelopmental disorder with central hypotonia and dysmorphic facies (OMIM:619797, 1/6)
- HIBCH: Neurodegeneration due to 3-hydroxyisobutyryl-CoA hydrolase deficiency (ORPHA:88639, frequent)
- FDXR: multiple mitochondrial dysfunctions syndrome 9B (OMIM:620887, 1/4)
- RBSN: Kariminejad neurodevelopmental syndrome (OMIM:620937, 1/1)
- MT-TL1: Mitochondrial DNA-associated Leigh syndrome (ORPHA:255210, occasional)
- ALG14: (OMIM:619031, 2/2)
- GLUL: developmental and epileptic encephalopathy 116 (OMIM:620806, 1/9)
- CAPRIN1: neurodevelopmental disorder with language impairment, autism, and attention deficit-hyperactivity disorder (OMIM:620782, 1/12)
- GNB1: intellectual developmental disorder, autosomal dominant 42 (OMIM:616973, 2/13)
- SMC1A: developmental and epileptic encephalopathy, 85, with or without midline brain defects (OMIM:301044, 1/1); Atypical Rett syndrome (ORPHA:3095, occasional)
- DMXL2: developmental and epileptic encephalopathy, 81 (OMIM:618663, 5/6); Early infantile developmental and epileptic encephalopathy (ORPHA:1934, occasional)
- MT-ND2: Mitochondrial DNA-associated Leigh syndrome (ORPHA:255210, occasional)
- ZFHX3: idiopathic generalized epilepsy 20 (OMIM:621500, 2/8)
- ATP2B1: intellectual developmental disorder, autosomal dominant 66 (OMIM:619910, 1/12)
- KDM4B: intellectual developmental disorder, autosomal dominant 65 (OMIM:619320, 1/9)
- TSEN54: Pontocerebellar hypoplasia type 2 (ORPHA:2524, frequent)
- GOLGA2: developmental delay with hypotonia, myopathy, and brain abnormalities (OMIM:620240, 1/1)
- POLR1A: acrofacial dysostosis Cincinnati type (OMIM:616462, 1/18)
- CACNA1E: Early infantile developmental and epileptic encephalopathy (ORPHA:1934, occasional)
- ADGRG1: Bilateral perisylvian polymicrogyria (ORPHA:98889, occasional)
- ASAH1: Farber disease (ORPHA:333, very rare)
- NEDD4L: periventricular nodular heterotopia 7 (OMIM:617201, 1/7)
- MECP2: Atypical Rett syndrome (ORPHA:3095, occasional)
- TUBB3 (tubulin beta 3 class III): Tubulinopathy-associated dysgyria (ORPHA:467166, occasional)
- TUBA8: Polymicrogyria with optic nerve hypoplasia (ORPHA:250972, occasional)
- NEXMIF: X-linked intellectual disability, Cantagrel type (OMIM:300912, 1/7)
- KCNH5: developmental and epileptic encephalopathy 112 (OMIM:620537, 1/5)
- AFG2B: neurodevelopmental disorder with hearing loss and spasticity (OMIM:619616, 4/25)
- DCX: Lissencephaly type 1 due to doublecortin gene mutation (ORPHA:2148, frequent)
- GRIN2B: Infantile epileptic spasms syndrome (ORPHA:697160, very frequent); developmental and epileptic encephalopathy, 27 (OMIM:616139, 2/2)
- OTUD7A: neurodevelopmental disorder with hypotonia and seizures (OMIM:620790, 1/2)
- HCFC1: methylmalonic acidemia with homocystinuria, type cblX (OMIM:309541, 3/14)
- STAMBP: microcephaly-capillary malformation syndrome (OMIM:614261, 4/9)
- CDC40: pontocerebellar hypoplasia, type 15 (OMIM:619302, 2/9)
- TSEN2: Pontocerebellar hypoplasia type 2 (ORPHA:2524, frequent)
- MT-ND5: Mitochondrial DNA-associated Leigh syndrome (ORPHA:255210, occasional)
- GRM7: Early infantile developmental and epileptic encephalopathy (ORPHA:1934, occasional)
- SIK1: Infantile epileptic spasms syndrome (ORPHA:697160, very frequent); Early infantile developmental and epileptic encephalopathy (ORPHA:1934, occasional)
- STRADA: Polyhydramnios-megalencephaly-symptomatic epilepsy syndrome (ORPHA:500533, very frequent)
- ALG2: ALG2-CDG (ORPHA:79326, occasional); congenital disorder of glycosylation, type Ii (OMIM:607906, 1/1)
- SLC25A22: Early infantile developmental and epileptic encephalopathy (ORPHA:1934, occasional)
- STXBP1: STXBP1-related developmental and epileptic encephalopathy (ORPHA:599373, occasional)
- PNKP: Early infantile developmental and epileptic encephalopathy (ORPHA:1934, occasional)
- UBR5: neurodevelopmental disorder with speech delay and behavioral abnormalities (OMIM:621372, 1/1)
- NTRK2: Infantile epileptic spasms syndrome (ORPHA:697160, very frequent)
- MT-TK: Mitochondrial DNA-associated Leigh syndrome (ORPHA:255210, occasional)
- TSEN15: Pontocerebellar hypoplasia type 2 (ORPHA:2524, frequent)
- DNM1: developmental and epileptic encephalopathy, 31B (OMIM:620352, 1/2)
- CRELD1: Jeffries-Lakhani neurodevelopmental syndrome (OMIM:620771, 2/18)
- DHX16: neuromuscular disease and ocular or auditory anomalies with or without seizures (OMIM:618733, 1/4)
- IFNG: tuberous sclerosis 2 (OMIM:613254, 43/76); Tuberous sclerosis complex (ORPHA:805, frequent)
- MT-ND4: Mitochondrial DNA-associated Leigh syndrome (ORPHA:255210, occasional)
- SPTAN1: Infantile epileptic spasms syndrome (ORPHA:697160, very frequent); DEVELOPMENTAL DELAY WITH OR WITHOUT EPILEPSY (OMIM:620540, 1/21)
- DHX37: neurodevelopmental disorder with brain anomalies and with or without vertebral or cardiac anomalies (OMIM:618731, 1/5)
- SLC19A3: Infantile spasms-psychomotor retardation-progressive brain atrophy-basal ganglia disease syndrome (ORPHA:263410, occasional)
- CEP85L: Posterior-predominant lissencephaly-broad flat pons and medulla-midline crossing defects syndrome (ORPHA:572013, occasional)
- DOLK: DK1-CDG (ORPHA:91131, occasional)
- FBXO28: developmental and epileptic encephalopathy 100 (OMIM:619777, 3/9)
- CLCN4: CLCN4-related X-linked intellectual disability syndrome (ORPHA:485350, occasional)
- SPOUT1: neurodevelopmental disorder with poor growth, seizures, and brain abnormalities (OMIM:621154, 8/8)
- GRIN1: Early infantile developmental and epileptic encephalopathy (ORPHA:1934, occasional); Bilateral generalized polymicrogyria (ORPHA:208447, occasional)
- MT-TV: Mitochondrial DNA-associated Leigh syndrome (ORPHA:255210, occasional)
- PI4KA: Bilateral perisylvian polymicrogyria (ORPHA:98889, occasional)
- PLCB1: Infantile epileptic spasms syndrome (ORPHA:697160, very frequent)
- TSEN34: Pontocerebellar hypoplasia type 2 (ORPHA:2524, frequent)
- MT-TW: Mitochondrial DNA-associated Leigh syndrome (ORPHA:255210, occasional)
- RHOBTB2: Early infantile developmental and epileptic encephalopathy (ORPHA:1934, occasional)
- SLC35A2: SLC35A2-CDG (ORPHA:356961, frequent)
- MGAT2: MGAT2-CDG (ORPHA:79329, occasional)
- SPTBN1: developmental delay, impaired speech, and behavioral abnormalities (OMIM:619475, 1/29)
- TUBB2A: complex cortical dysplasia with other brain malformations 5 (OMIM:615763, 1/2)
- ARFGEF1 (ARF guanine nucleotide exchange factor 1): developmental delay, impaired speech, and behavioral abnormalities, with or without seizures (OMIM:619964, 1/1)
- DPAGT1: DPAGT1-congenital disorder of glycosylation (OMIM:608093, 1/1)
- SLC32A1: Early infantile developmental and epileptic encephalopathy (ORPHA:1934, occasional)
- INPP4A: neurodevelopmental disorder with growth impairment, quadriparesis, and poor or absent speech (OMIM:621354, 2/2)
- CNTNAP2: cortical dysplasia-focal epilepsy syndrome (OMIM:610042, 1/9)
- RALGAPA1: neurodevelopmental disorder with hypotonia, neonatal respiratory insufficiency, and thermodysregulation (OMIM:618797, 3/4)
- CTNNA2: cortical dysplasia, complex, with other brain malformations 9 (OMIM:618174, 1/7)
- KLHL20: neurodevelopmental disorder with early-onset seizures, facial dysmorphism, and behavioral abnormalities (OMIM:621390, 1/1)
- GABBR2: Atypical Rett syndrome (ORPHA:3095, occasional); developmental and epileptic encephalopathy, 59 (OMIM:617904, 2/2)

Genes in whose patients this phenotype was looked for and not seen (1):
- ATAD1 (ATPase family AAA domain containing 1): hyperekplexia 4 (OMIM:618011, 0/1)
